Organism: Rattus norvegicus
Source: Gene Ontology annotations
Aspect: molecular function
Evidence codes: IEA electronic annotation; ISO sequence orthology

Genes annotated directly (1):
- Nmu (neuromedin U): enables, IEA; ISO

GO term: type 2 neuromedin U receptor binding
Binding to a type 2 neuromedin U receptor.
Identifier: GO:0031840
Parent terms: is a neuromedin U receptor binding
